Organism: Pseudomonas aeruginosa PAO1
Source: Gene Ontology annotations
Aspect: cellular component
Evidence codes: IBA biological aspect of ancestor

Genes annotated directly (3):
- cysI: part of, IBA
- PA2906 (oxidoreductase): part of, IBA
- PA4130: part of, IBA

GO term: sulfite reductase complex (NADPH)
A multisubunit iron flavoprotein, which in yeast is composed of 2 alpha and 2 beta subunits. Catalyzes the reduction of sulfite to sulfide.
Identifier: GO:0009337
Synonyms: sulphite reductase complex (NADPH)
Parent terms: is a intracellular protein-containing complex; is a catalytic complex
